# Crp-related iModulon

Organism: Escherichia coli K-12 MG1655
Source: iModulonDB, dataset precise815
Method: independent component analysis of an RNA expression compendium
Expression variance explained: 0.48%

Member genes:
- gcd (b0124): quinoprotein glucose dehydrogenase [Carbohydrate transport and metabolism]
- tsx (b0411): nucleoside-specific channel-forming protein Tsx [Cell wall/membrane/envelope biogenesis]
- rhlE (b0797): ATP-dependent RNA helicase RhlE [Nucleotide transport and metabolism]
- ybiJ (b0802): DUF1471 domain-containing protein YbiJ [Function unknown]
- bhsA (b1112): DUF1471 domain-containing multiple stress resistance outer membrane protein BhsA [Cell wall/membrane/envelope biogenesis]
- abgR (b1339): putative LysR-type DNA-binding transcriptional regulator AbgR [Transcription]
- yneE (b1520): conserved inner membrane protein YneE [Function unknown]
- ydeA (b1528): L-arabinose exporter [Amino acid transport and metabolism]
- ydhP (b1657): putative transporter YdhP [Amino acid transport and metabolism]
- ydiH (b1685): protein YdiH [Function unknown]
- yedJ (b1962): putative HD superfamily phosphohydrolase YedJ [Function unknown]
- yedR (b1963): putative inner membrane protein
- yohJ (b2141): PF03788 family membrane protein YohJ [Function unknown]
- cdd (b2143): cytidine/deoxycytidine deaminase [Nucleotide transport and metabolism]
- guaB (b2508): inosine 5'-monophosphate dehydrogenase [Nucleotide transport and metabolism]
- raiA (b2597): stationary phase translation inhibitor and ribosome stability factor [Translation, ribosomal structure and biogenesis]
- mscS (b2924): small conductance mechanosensitive channel MscS [Cell wall/membrane/envelope biogenesis]
- yhcN (b3238): DUF1471 domain-containing stress-induced protein YhcN [Function unknown]
- crp (b3357): DNA-binding transcriptional dual regulator CRP [Transcription]
- tsgA (b3364): putative transporter TsgA [Carbohydrate transport and metabolism]
- pck (b3403): phosphoenolpyruvate carboxykinase (ATP) [Nucleotide transport and metabolism]
- nepI (b3662): purine ribonucleoside exporter [Amino acid transport and metabolism]
- psiE (b4030): putative phosphate starvation-inducible protein [Function unknown]
- yjcB (b4060): uncharacterized protein YjcB [Function unknown]
- proP (b4111): osmolyte:H(+) symporter ProP [Amino acid transport and metabolism]

Category: Carbon Metabolism
